hereditary spastic paraplegia 89
Homo sapiens, Rat Genome Database disease ontology annotations

A hereditary spastic paraplegia characterized by infantile or early childhood onset of lower limb spasticity that has material basis in homozygous mutation in the AMFR gene on chromosome 16q13.

Identifier: DOID:0070458
Synonyms: autosomal recessive spastic paraplegia 89; SPG89
Parent terms: is a autosomal recessive disease; is a hereditary spastic paraplegia
Evidence codes: IAGP association of genotype and phenotype

Genes annotated directly (1):
- AMFR (autocrine motility factor receptor): IAGP from ClinVar; IAGP from OMIM; IAGP from ClinVar PMID:25741868
